Disease: autosomal recessive distal hereditary motor neuronopathy 5
Species: Homo sapiens
Database: Alliance of Genome Resources disease annotations
Description: An autosomal recessive distal hereditary motor neuronopathy characterized by young adult onset of slowly progressive distal muscle weakness and atrophy resulting in gait impairment and loss of reflexes that has material basis in homozygous or compound heterozygous mutation in DNAJB2 on 2q35.
Identifier: DOID:0111214
Synonyms: autosomal recessive distal hereditary motor neuropathy 5; autosomal recessive distal spinal muscular atrophy 5; autosomal recessive distal spinal muscular atrophy type 5; distal spinal muscular atrophy type 5; DSMA5; HMNR5
Parent terms: is a autosomal recessive distal hereditary motor neuronopathy
Evidence codes: IAGP association of genotype and phenotype

Associated genes (1):
- DNAJB2 (DnaJ heat shock protein family (Hsp40) member B2): implicated, IAGP
